# Ovarian insufficiency due to FSH resistance

Organism: Homo sapiens
Source: Enrichr library Rare Diseases AutoRIF ARCHS4 Predictions
Set type: genes associated with a disease
Resource: https://amp.pharm.mssm.edu/geneshot/

Genes (200):
NSUN5P1, PPARA, C4A, CTB-60B18.10, SCARB1, SIGLEC11, CYP11A1, SLC26A4, AMH, RNF150, EMX2, PLGLB2, ALDH3A2, STS, NTSR2, CGB7, RNF225, DCUN1D3, LRRC24, AC004980.7, GPR179, NR5A2, TMEM120B, SLC25A47, GGCX,
TNS2, GATA6, EIF4E2P2, TSHR, GATA4, AMDHD1, OBSL1, FOXD4L4, REEP6, ABC7-42418200C9.1, TBX3, ZNF275, RAB26, SLC34A3, MSH4, RABL6, SHF, SPSB2, SLC26A7, IHH, NRK, CSNK1D, PEG3, INHA, GPX2,
AFM, P2RY11, SULT2A1, SULT1A1, FDX1, MZF1, TIGD5, SLC9A5, MRNIP, SMOC2, DNASE1L2, CYP17A1, CYP11B1, KLLN, NR5A1, FOXL2, C2CD2, LHCGR, ACAP3, KRT8P29, CIMAP1A, ZNF79, IL6ST, JCAD, KLF15,
EME2, AL589743.1, SERPINA5, MATN2, TRIM41, C9, FZR1, SERPINB7, HSPG2, HS6ST1, KCNQ1, ACP4, C8B, HES7, DHH, LENEP, KB-1582A10.1, E4F1, FREM2, MAVS, SLC47A1, IYD, MST1, PCSK6, HUWE1,
LZTR1, MACF1, GRAMD1B, FDXR, MST1L, PRSS53, SPHK2, HSD3B2, ZNF276, NAV2, PSG7, C8A, POGLUT2P1, HAGHL, ST3GAL2, INPP5J, MFSD12, DENND2B, RPL17P49, SH3PXD2A, DHCR24, ABCC3, JMJD8, GNS, ADRB1,
ISM1, TPO, CTD-2182N23.1, FGB, TMC5, AOX1, SLFNL1, SACS, ITIH4, TEX2, OR6L2P, DMPK, PTOV1, MAPKBP1, FSCN2, CTSF, RPS12P2, SPTBN1, TAS1R3, ZNF414, TAF1D, RECQL4, AC067940.1, PPARGC1A, RTEL1-TNFRSF6B,
RASGEF1C, FCN2, RIMS4, PPFIBP2, CFAP61, PEX39, MTCL2, LDLR, WFIKKN1, LRRC37A, EMILIN3, SMARCA1, ITGA9, SLC35F5, CDKL1, INHBB, VNN1, FOXE1, LYVE1, C4B, MCCD1, MMP15, COL9A3, DPP9, TMEM184A,
ARHGEF12, PTPRG, DST, MC2R, AFF4, MTHFD2P1, PAX8, RBP1, GLIS2, MAP3K12, POR, HP, SLC5A5, ACADVL, HSD11B1, RP11-38O23.4, C7, ZNF446, MSLNL, RAB11FIP3, ZCCHC14, MC1R, BRICD5, AVPR1A, CYP21A2
